microRNA set: detection of stimulus
Species: Homo sapiens
Database: miEAA, miRPathDB GO Biological process mature

microRNAs (3):
hsa-miR-335-5p, hsa-miR-196b-5p, hsa-let-7g-3p
